Gene list: p2rx7
Organism: Homo sapiens
Source: Harmonizome dataset GeneRIF Biological Term Annotations
Set type: biological term
Association: gene-biological term associations from literature-supported statements describing functions of genes
Measurement: association by literature curation
purinergic receptor P2X, ligand gated ion channel, 7. The product of this gene belongs to the family of purinoceptors for ATP. This receptor functions as a ligand-gated ion channel and is responsible for ATP-dependent lysis of macrophages through the formation of membrane pores permeable to large molecules. Activation of this nuclear receptor by ATP in the cytoplasm may be a mechanism by which cellular activity can be coupled to changes in gene expression. Multiple alternatively spliced variants have been identified, most of which fit nonsense-mediated decay (NMD) criteria. [provided by RefSeq, Jul 2010] (NCBI Entrez Gene Database, 5027)

Genes (4):
- P2RX7 (purinergic receptor P2X 7)
- FOSB (FosB proto-oncogene, AP-1 transcription factor subunit)
- P2RX4 (purinergic receptor P2X 4)
- CAMKK2 (calcium/calmodulin dependent protein kinase kinase 2)
